Organism: Homo sapiens
Source: Probes & Drugs

Targets (4):
- ALOX15 (arachidonate 15-lipoxygenase): biochemical pActivity 4.7
- CASP1 (caspase 1): biochemical pActivity 4.5
- HSD17B10 (hydroxysteroid 17-beta dehydrogenase 10): biochemical pActivity 4.5
- PKM (pyruvate kinase M1/2): biochemical pActivity 4.75

Compound: MMV007363
